Organism: Homo sapiens
Source: ChEA3 tissue library, pancreas
Content: genes co-expressed with the factor in samples of this tissue

Co-expressed genes (300):
RIMS2 PALS2 PPM1K TXNDC15 WNK3 ZNF543 ZNF585A CTD-2554C21.2 ICA1L ZNF483 FGGY ZNF844 DDX25 ZNF426 PNPLA4 SNHG33 FAM47E METTL6 NRXN1 YIPF6 EIF4A2 KCNB2 SAR1B RGS22 MYT1L
THAP5 SERTAD4BP SEC11A MTRNR2L3 HMGCLL1 ATRNL1 SLC12A5 RP11-153I24.5 FNIP1 ZNF583 LIN7C MAGI2 CCDC127 GSTO2 ZNF559 SSBP2 FOXP2 RRAGD RALGAPA1 ETFDH RAB33B ZZZ3 C17orf75 AMER3 ANGEL2
NAPG CLASP2 XKR4 ZBTB37 UNC80 MYO3A TOR1AIP2 FAM153CP RGS17 ZNF675 NBAS ZNF181 CHCHD7 ZNF557 RUFY3 TMEM232 ZNF570 PLCXD2 DNAJC24 INIP ABCA5 NCALD SPAG16 TTC39B PPEF2
LNPEP PLCG2 UNC79 PUS7L AKAP6 HEMK2 PEG3 SLC25A51 ZNF277 ZNF470 TCTN1 TTBK2 PPIP5K2 FAM135B DYNC2LI1 SENP5 DZIP3 CFAP36 NOL4 FGF12 BBIP1 ZNF329 DMXL1 MCF2L2 SAYSD1
OPRD1 ZNF493 SUGT1 FAM204A ADGRV1 SCRN3 EML5 ELOC ACSL6 PRXL2C NPAP1 LNPK NALCN ATM NRSN1 WDR7 SLC8A1 RPL23AP82 AGBL4 RPL32 SNTG1 TMEM132D ZNF439 WDR5B DTWD1
CARF ZNG1A TBCC BEX2 CLCC1 ZNF451 ZNF141 ARHGEF9 KANSL1L TULP4 VPS13C ABCC9 EML6 GSTZ1 PAK3 ARHGAP5 BIRC6 ZNF460 SLC33A1 MAGEH1 TMEM192 H4C16 DOP1A TNR RIMBP3C
ZNF549 SEC22C MRPS33 COX18 TM2D3 ZNF548 SMIM12 ZDBF2 SIAH1 UBE3D BEX1 ARL1 MARCHF6 KCNJ6 SLC25A26 SETMAR TP53RK SUMF1 MRPL42 HERC1 ZBED6 ANKS1B ZNF525 ZNF826P ULK4
TSNAX ASB4 STXBP5L RP11-1280N14.3 DUSP19 ACOT13 DYNC1I1 ZNF772 IRAK1BP1 ZNF568 PELO SLC35A5 SLCO5A1 ZNF19 MTHFD2L ICE2 ANKRD20A3P RGPD8 PDE12 CYB5R4 PIGP RP11-586D19.1 CCSER1 IFT38 FEM1A
CCT6B ZC3H10 NDUFB1 MPHOSPH9 RNF180 FREM3 CFAP65 PXMP4 PPP2R2B DMXL2 ABHD10 BEX5 ZYG11B STK33 MCFD2 EIF4E CEP15 CPT2 FAM229B MGA TMEM106B DNAJC3 TIGD6 KRABD2 WDR89
ZSCAN5A SCN8A DNAL1 PLEKHA3 SLC2A13 KIAA1143 RIC3 PTEN SKIC3 ZNF226 ZNF585B MIB1 TMOD2 B4GALNT2 TMEM196 SYP PGM3 KIN TTC7B FPGT-TNNI3K SMU1 GPALPP1 PNMA2 ACADSB FLVCR1
SMAD2 PTPN20 MGAT4C NDUFA9 FBXL4 ZNF419 H1-4 ZNF527 PRMT9 H4C5 FBXO48 LYRM7 CLN5 SGK3 BLTP1 PPHLN1 SLC25A4 RP11-497H16.5 ZNF660 MAPK9 ANKEF1 SGSM1 ENPP1 YAF2 ZNF429
ZNHIT3 MCTP2 METTL25 GALK2 SSTR2 PCBP3 DHFR2 HOPX AC004945.1 CACNA1B NLGN1 AC006499.6 FAM171B PINLYP SELENOK H2AC18 PPY2P TBC1D19 PCDH17 HLCS KATNAL1 DLEU1 PRR30 GLIPR1L2 ARG2

Transcription factor: ZNF717 (zinc finger protein 717)
